U2AF complex
Candida dubliniensis CD36, Gene Ontology annotations

A heterodimeric protein complex consisting of conserved large and small U2AF subunits that contributes to spliceosomal RNA splicing by binding to consensus sequences at the 3' splice site. U2AF is required to stabilize the association of the U2 snRNP with the branch point.

Identifier: GO:0089701
Synonyms: U2 accessory factor; U2AF
Parent terms: is a nuclear protein-containing complex
Aspect: cellular component
Evidence codes: IEA electronic annotation

Genes annotated directly (3):
- TRY2 (Try2p): part of, IEA
- CD36_04720 (uncharacterized protein): part of, IEA
- CD36_17600 (uncharacterized protein): part of, IEA
